# CSK (C-terminal Src kinase)

Organism: Homo sapiens
Source: KEA3, PhosD.All library
Content: substrates predicted by PhosD

Predicted substrates (332):
ABI1, ABL1, ABL2, ADAR, AJUBA, AKT1, ARAF, ARHGAP32, ARHGAP33, ARID4B, ASAP1, ASAP2, ATM, ATR, AURKA, AXL, BCAR1, BLNK, BMX, BRAF, BRCA1, BTK, CACNB2, CAMK2B, CAMKK2,
CBL, CBLB, CBLC, CBLL1, CBX6, CD2AP, CDC5L, CDK1, CDK16, CDK2, CDK4, CDK5, CDK6, CDK7, CDKL5, CENPB, CHD3, CHD4, CHD7, CHEK1, CHEK2, CHUK, CISH, COP1, CRK,
CRKL, CSF1R, CSK, CSNK1A1, CSNK1A1L, CSNK1G2, CSNK2A1, CSNK2A2, CTTN, CUL1, CUL3, CUL5, CUL9, DAPP1, DDR2, DLG1, DLG4, DMAP1, DNMT1, DOCK1, DOCK3, DTX3, DTX3L, DVL2, DYRK1A,
DYRK1B, E2F1, E2F6, EEF2K, EFS, EGFR, EIF2S1, EIF3A, EP400, EPHA3, EPHA4, EPHA8, EPHB2, EPHB3, EPS8, ERBB2, ERBB3, ETS1, ETS2, EWSR1, EZH2, FER, FGFR1, FGFR2, FGR,
FHL2, FLT1, FOXF2, FOXO1, FOXP1, FRK, FUS, FYB1, FYN, GATA3, GNA12, GNA13, GRAP, GRB10, GRB2, GRK2, GSK3A, GSK3B, GSN, GUCY2C, GUCY2D, HCK, HCLS1, HLTF, HNF1A,
HOXC4, HOXC8, HSF1, IGF1R, IKBKB, ILK, INPP5D, INPPL1, INSR, IRF2, ITK, JAK2, JAK3, KAT5, KAT8, KDM1A, KDR, KIT, LCK, LCP2, LIG3, LIMA1, LIMCH1, LIMK1, LMO4,
LMO7, LRRK2, LRSAM1, LYN, MAP3K3, MAP3K5, MAP4K1, MAP4K5, MAPK1, MAPK12, MAPK15, MAPK3, MAPK7, MAPK8, MATK, MCM2, MCM4, MCM5, MCM7, MDM4, MEIS1, MET, MICAL1, MIDEAS, MKRN3,
MNAT1, MORF4L1, MORF4L2, MOS, MST1R, MTA1, MTA2, MYLK, MYO1E, MYO1F, NCK1, NCK2, NCKIPSD, NCOR1, NEDD9, NEK8, NKX2-1, NOXA1, NTRK2, ORC1, OSTF1, PAK1, PAK2, PAX3, PAX5,
PAX7, PDGFRB, PDPK1, PHOX2A, PI4KA, PIK3CA, PIK3CG, PIK3R1, PIK3R2, PIK3R3, PLCG1, PLCG2, POU1F1, POU2F1, PRAM1, PRICKLE3, PRKAA1, PRKACA, PRKACB, PRKACG, PRKCA, PRKCB, PRKCD, PRKCE, PRKCH,
PRKCI, PRKCQ, PRKCZ, PRKD1, PRKDC, PTK2, PTK2B, PTPN11, PTPN6, PXN, RAF1, RASA1, RBBP6, RBM10, RCHY1, RET, RFWD3, RIN3, RNF2, RNF5, ROR1, RPA1, RPA2, RPA3, RPA4,
RPS6KB1, RPS6KB2, RPS6KC1, SH2B2, SH2B3, SH2D1A, SH2D2A, SH2D3C, SH2D4A, SH3BP2, SH3GLB1, SH3KBP1, SH3PXD2A, SHANK2, SHANK3, SHB, SHC1, SIK1, SIX3, SKAP1, SKAP2, SMARCA5, SMARCC1, SMARCC2, SNAP23,
SNAP25, SOCS1, SOCS2, SORBS1, SORBS3, SPI1, SPTAN1, SRBD1, SRC, STAP2, STAT1, STAT3, STAT5A, STAT5B, STAT6, STK11, STK39, SUV39H1, SUV39H2, SVIL, SYK, TAF15, TBK1, TEC, TGFB1I1,
TJP1, TNIK, TNK2, TNS2, TNS3, TP53BP2, TP63, TP73, TRAF3, TRAF6, TRAIP, TRIM28, TRIM32, TRIM39, TRIM46, TRIM55, TRIP10, TRIP6, TRRAP, TTC3, TXK, TYK2, TYRO3, UBASH3B, UHRF1,
UHRF2, VAV1, VAV2, VIL1, YES1, ZAP70, ZEB2
